CCR1
Mus musculus, Institute of Bioinformatics, Enrichment Map gene sets

Note: members projected from human orthologs

Genes (19):
Creb3, Mapk1, Ccl7, Mapk14, Ccr1, Zap70, Mapk3, Ccl5, Ccl3, Nfkb1, Stat1, Src, Rela, Ptk2, Gna14, Prkcd, Ccl4, Ptk2b, Pxn
